glycoprotein metabolic process
Xenopus tropicalis, Gene Ontology annotations

The chemical reactions and pathways involving glycoproteins, a protein that contains covalently bound glycose (i.e. monosaccharide) residues; the glycose occurs most commonly as oligosaccharide or fairly small polysaccharide but occasionally as monosaccharide.

Identifier: GO:0009100
Synonyms: glycoprotein metabolism
Parent terms: is a protein metabolic process; is a carbohydrate derivative metabolic process
Child terms with annotated genes: proteoglycan metabolic process (54); glycoprotein catabolic process (14); protein deglycosylation (3); glycoprotein biosynthetic process (240)
Aspect: biological process
Evidence codes: IBA biological aspect of ancestor

Genes annotated directly (1):
- oga (O-GlcNAcase): involved in, IBA

Further genes annotated to more specific terms (261):
edem1, b3gnt3.2, dpagt1, krtcap2, fut8, LOC100493399, b3galt4, tmtc2, chst3, LOC101733382, hs3st1, manba, xylt1, LOC116409854, mgat5b, alg2, ndst3, pmm2, b4galt5, nccrp1, c1galt1c1, fut6, fkrp, galnt6.2, magt1,
b4galt3, chsy3, b3gnt4, alg3, dynlt3, sulf2, b3galt2l.8, fbxo44, naglu, LOC100497654, LOC116410858, alg9, prkcsh, gxylt1, nus1, gxylt2, mgat1, ext2, tmtc1, edem2, engase, LOC100492379, galnt11, uggt1, man2a2,
LOC100493555, alg8, csgalnact1, pomgnt2, ngly1, b4galt1, rpn1, b3galt5.6, LOC100494334, pofut4, large1, b4gat1, galntl6, b3galt1l, man2a1, ndst1, alg11, st6galnac4, fut2, b4galt2, b3galt2l.13, fut4, pomgnt1, b3gat1, hs3st1l,
st6gal2, st3gal6, gnptab, b3galt2l.10, dsel, b3galt5.2, gns, galnt9, fut9, gusb, dpm3, LOC101734599, b3galnt2, fut6.2, bmpr1b, galnt12, LOC100485897, chst13, b3galt5.3, dse, xylt2, hs6st2, csgalnact2, chsy1, galnt17,
st3gal2, alg12, b4galt7, hs6st3, b4galt1l, b4galt6, galnt16, b4galt3l1, LOC100490678, mgat4d, b3gnt3, dmac2, chst12, alg5, ndst4, fut3, dad1, b3galt5.4, fbxo27, b3gat3, LOC100498016, galnt14, ddost, chst10, znf414,
rft1, gmppb, b3galt2l, LOC101733889, b3galt5, mgat4b, fam20b, b3galt5.5, galnt10, fut7, st3gal1, LOC100493218, pofut2, mgat5, LOC101733668, st3gal8, chpf, pomt1, st3gal3, dolpp1, chst7, edem3, mgat4g, LOC100493872, b3galt5l,
sulf1, pomt2, st3gal5, srd5a3, st6gal1, fbxo2, uggt2, LOC100497665, pofut3, st3gal4, ostc, LOC100497191, hs6st1, fut5, st6galnac2, b3gnt7, galnt18, chst1, fktn, tmtc3, extl3, rpn2, stt3b, st8sia2, LOC100495967,
crppa, galnt13, ganc, mogs, mgat2l, galnt6, chst9l, b4galt4, LOC101733902, pxylp1, st6galnac5, alg1, b3galt2l.9, hs2st1, galnt5, eogt, a4gnt, pofut1, LOC100486078, stt3a, galnt2, sgsh, galnt7, ext1, st8sia4,
mgat4c, ogt, tmtc4, rxylt1, st6galnac1, st8sia1, chst14, LOC100497034, chst9l.4, dpm1, mgat2, b3galt9, xxylt1, LOC100494545, poglut1, glce, ndst2, galnt1, st6galnac6, pomk, LOC100487812, st8sia6, st8sia3, chst11, LOC448276,
fut1, b4galt1.2, LOC116409851, chpf2, LOC100493232, b3gat1l, galnt3, LOC100490508, abo2, st8sia5, b3galt2, galnt4, mgat4a, b3galt6, b3galt2l.11, b3gat2, b3galt1, alg6, b4galt3l2, b3gnt5, large2, pmm1, b3gnt9, chst8, ganab,
b3gnt2, LOC100497569, XB5969542, glb1l, galnt15, st6galnac3, tusc3, alg10, LOC100497863, alg13l, alg14
